Disease: cerebellofaciodental syndrome
Species: Homo sapiens
Database: Rat Genome Database disease ontology annotations
Description: A syndrome that is characterized by delayed development, intellectual disability, abnormal facial and dental findings, and cerebellar hypoplasia and that has material basis in homozygous or compound heterozygous mutation in the BRF1 gene on chromosome 14q32.
Identifier: DOID:0080898
Synonyms: BRF1-RELATED CONDITION; cerebellar-facial-dental syndrome; CFDS
Parent terms: is a autosomal recessive disease; is a cerebellar ataxia; is a intellectual disability; is a tooth disease; is a syndrome; is a Facies; is a Developmental Disabilities
Evidence codes: IAGP association of genotype and phenotype

Genes annotated directly (1):
- BRF1 (BRF1 general transcription factor IIIB subunit): IAGP from ClinVar; IAGP from OMIM; IAGP from ClinVar PMID:25561519; 1 more
